autosomal recessive nonsyndromic deafness 35
Rattus norvegicus, Rat Genome Database disease ontology annotations

An autosomal recessive nonsyndromic deafness that is characterized severe to profound hearing loss and has material basis in mutation in the ESRRB gene on chromosome 14q24.

Identifier: DOID:0110493
Synonyms: autosomal recessive deafness 35; AUTOSOMAL RECESSIVE NONSYNDROMIC HEARING LOSS 35; DFNB35; ESRRB-RELATED CONDITION; ESRRB-RELATED DISORDERS
Parent terms: is a autosomal recessive nonsyndromic deafness
Evidence codes: ISO sequence orthology

Genes annotated directly (1):
- Esrrb (estrogen-related receptor beta): ISO from CTD; ISO from OMIM; ISO from ClinVar PMID:16199547
